Vaejovis mexicanus: curated Gene Ontology annotations
Source: UniProt-GOA
Evidence codes: EXP inferred from experiment

extracellular region (cellular component, GO:0005576)
- F1AWB0 (Vejovine): located in, EXP PMID:20969885
- P0DPT1 (Vejocalcin): located in, EXP PMID:27114612
